Organism: Homo sapiens
Source: miEAA, miRWalk Pathways mature

microRNAs (163):
hsa-miR-23b-3p, hsa-miR-103a-3p, hsa-miR-148a-3p, hsa-miR-27a-3p, hsa-miR-146a-5p, hsa-miR-152-3p, hsa-miR-30e-5p, hsa-miR-186-5p, hsa-miR-877-3p, hsa-miR-484, hsa-miR-26b-3p, hsa-miR-181d-5p, hsa-miR-483-5p, hsa-miR-378a-5p, hsa-miR-3943, hsa-let-7b, hsa-miR-34a-5p, hsa-miR-769-5p, hsa-miR-18a-3p, hsa-miR-130b-3p, hsa-miR-302c-3p, hsa-let-7i-5p, hsa-miR-497-5p, hsa-miR-148b-3p, hsa-miR-449a,
hsa-miR-335-5p, hsa-miR-133a-3p, hsa-miR-423-3p, hsa-miR-217-5p, hsa-let-7a-5p, hsa-let-7g-5p, hsa-miR-501-5p, hsa-miR-30c-5p, hsa-miR-30d-5p, hsa-miR-199a-3p, hsa-miR-346, hsa-let-7c-5p, hsa-miR-31-5p, hsa-miR-125b-5p, hsa-miR-24-3p, hsa-miR-222-3p, hsa-miR-15a-5p, hsa-miR-29c-3p, hsa-miR-30a-5p, hsa-miR-33a-5p, hsa-miR-663a, hsa-miR-138-5p, hsa-miR-29a-3p, hsa-let-7b-5p, hsa-miR-93-5p,
hsa-miR-101-3p, hsa-miR-100-5p, hsa-miR-92a-3p, hsa-miR-455-3p, hsa-miR-155-5p, hsa-miR-324-5p, hsa-miR-212-3p, hsa-miR-197-3p, hsa-miR-215-5p, hsa-miR-194-5p, hsa-miR-27b-3p, hsa-miR-1301-3p, hsa-miR-885-5p, hsa-miR-193b-3p, hsa-miR-98-5p, hsa-miR-191-5p, hsa-miR-22-3p, hsa-miR-339-5p, hsa-let-7e-5p, hsa-miR-28-5p, hsa-miR-221-3p, hsa-miR-149-3p, hsa-miR-1226-3p, hsa-miR-10a-5p, hsa-miR-376c-3p,
hsa-miR-874-3p, hsa-miR-192-5p, hsa-miR-766-3p, hsa-miR-590-3p, hsa-miR-1-3p, hsa-miR-196a-5p, hsa-miR-183-5p, hsa-miR-424-5p, hsa-miR-877-5p, hsa-miR-99a-5p, hsa-miR-320a-3p, hsa-miR-935, hsa-miR-10b-5p, hsa-miR-365a-3p, hsa-miR-361-5p, hsa-miR-214-3p, hsa-miR-204-5p, hsa-miR-223-3p, hsa-miR-141-3p, hsa-miR-149-5p, hsa-miR-744-5p, hsa-miR-187-3p, hsa-miR-106b-5p, hsa-miR-302d-3p, hsa-miR-126-3p,
hsa-miR-19b-3p, hsa-miR-15b-5p, hsa-miR-92a-1-5p, hsa-miR-140-3p, hsa-miR-450a-1-3p, hsa-miR-133b, hsa-miR-125a-5p, hsa-miR-302a-3p, hsa-miR-29b-3p, hsa-miR-184, hsa-miR-200a-3p, hsa-miR-25-3p, hsa-miR-182-5p, hsa-miR-122-5p, hsa-miR-92b-3p, hsa-miR-146b-5p, hsa-miR-1229-3p, hsa-miR-132-3p, hsa-miR-1296-5p, hsa-miR-26b-5p, hsa-miR-1227-3p, hsa-miR-451a, hsa-miR-449b-5p, hsa-miR-7-5p, hsa-miR-320b,
hsa-miR-425-5p, hsa-miR-622, hsa-miR-375-3p, hsa-miR-708-5p, hsa-miR-139-5p, hsa-miR-302b-3p, hsa-miR-331-3p, hsa-miR-503-5p, hsa-miR-93-3p, hsa-miR-20a-5p, hsa-miR-615-3p, hsa-miR-181c-5p, hsa-miR-185-5p, hsa-miR-760, hsa-miR-128-3p, hsa-miR-16-5p, hsa-miR-124-3p, hsa-miR-296-3p, hsa-miR-196b-5p, hsa-miR-18a-5p, hsa-miR-17-5p, hsa-miR-21-5p, hsa-miR-32-5p, hsa-miR-421, hsa-let-7d-5p,
hsa-miR-383-5p, hsa-miR-324-3p, hsa-miR-376a-3p, hsa-let-7f-5p, hsa-miR-96-5p, hsa-miR-181b-5p, hsa-miR-181a-5p, hsa-miR-33b-5p, hsa-miR-340-5p, hsa-miR-143-3p, hsa-miR-145-5p, hsa-miR-519d-3p, hsa-miR-378a-3p

microRNA set: hsa04914 Progesterone mediated oocyte maturation
